Beef intake 1369
Homo sapiens, Enrichr library UK Biobank GWAS v1

Set type: genes mapped to variants associated with a trait
Resource: https://www.ukbiobank.ac.uk/tag/gwas/

Genes (9):
- FOXP1 (forkhead box P1)
- H2BC6 (H2B clustered histone 6)
- NRBF2 (nuclear receptor binding factor 2)
- POLR3H (RNA polymerase III subunit H)
- IER5L (immediate early response 5 like)
- FTO (FTO alpha-ketoglutarate dependent dioxygenase)
- NEGR1 (neuronal growth regulator 1)
- CCDC171 (coiled-coil domain containing 171)
- TCF4 (transcription factor 4)
